Acute Kidney Insufficiency
Homo sapiens, DisGeNET, all sources

UMLS: C1565662
Class: Disease or Syndrome

Score 0.3 or more (101):
- ATP5F1B (ATP synthase F1 subunit beta)
- A2M (alpha-2-macroglobulin)
- AFM (afamin)
- AHSG (alpha 2-HS glycoprotein)
- ALB (albumin)
- AMBP (alpha-1-microglobulin/bikunin precursor)
- AVP (arginine vasopressin)
- B2M (beta-2-microglobulin)
- BAX (BCL2 associated X, apoptosis regulator)
- BDKRB2 (bradykinin receptor B2)
- C3 (complement C3)
- CD44 (CD44 molecule (IN blood group))
- CLU (clusterin)
- CCR5 (C-C motif chemokine receptor 5)
- CP (ceruloplasmin)
- CST3 (cystatin C)
- CYP2C19 (cytochrome P450 family 2 subfamily C member 19)
- CYP2C9 (cytochrome P450 family 2 subfamily C member 9)
- CYP2D6 (cytochrome P450 family 2 subfamily D member 6 (gene/pseudogene))
- NQO1 (NAD(P)H quinone dehydrogenase 1)
- HBEGF (heparin binding EGF like growth factor)
- EDN1 (endothelin 1)
- EGFR (epidermal growth factor receptor)
- EPHX2 (epoxide hydrolase 2)
- EPO (erythropoietin)
- G6PD (glucose-6-phosphate dehydrogenase)
- GAS6 (growth arrest specific 6)
- GC (GC vitamin D binding protein)
- GFER (growth factor, augmenter of liver regeneration)
- GSK3B (glycogen synthase kinase 3 beta)
- GSTA1 (glutathione S-transferase alpha 1)
- GSTM2 (glutathione S-transferase mu 2)
- GSTP1 (glutathione S-transferase pi 1)
- HBG2 (hemoglobin subunit gamma 2)
- HEXB (hexosaminidase subunit beta)
- HMOX1 (heme oxygenase 1)
- HP (haptoglobin)
- HPX (hemopexin)
- HSPA1A (heat shock protein family A (Hsp70) member 1A)
- IFNA2 (interferon alpha 2)
- IGF1 (insulin like growth factor 1)
- IGFBP1 (insulin like growth factor binding protein 1)
- IL6 (interleukin 6)
- IL10 (interleukin 10)
- INS (insulin)
- KLK1 (kallikrein 1)
- KNG1 (kininogen 1)
- LCN2 (lipocalin 2)
- LRP2 (LDL receptor related protein 2)
- MPO (myeloperoxidase)
- MTHFR (methylenetetrahydrofolate reductase)
- NFE2L2 (NFE2 like bZIP transcription factor 2)
- NFKB1 (nuclear factor kappa B subunit 1)
- NOS2 (nitric oxide synthase 2)
- NOS3 (nitric oxide synthase 3)
- NPPA (natriuretic peptide A)
- ORM1 (orosomucoid 1)
- SERPINA1 (serpin family A member 1)
- PLG (plasminogen)
- POMC (proopiomelanocortin)
- PPARG (peroxisome proliferator activated receptor gamma)
- SLC11A1 (solute carrier family 11 member 1)
- SOD1 (superoxide dismutase 1)
- SPP1 (secreted phosphoprotein 1)
- TF (transferrin)
- TFF3 (trefoil factor 3)
- TGFB1 (transforming growth factor beta 1)
- TLR2 (toll like receptor 2)
- TLR4 (toll like receptor 4)
- TNF (tumor necrosis factor)
- TP53 (tumor protein p53)
- TTR (transthyretin)
- VEGFA (vascular endothelial growth factor A)
- RAPGEF3 (Rap guanine nucleotide exchange factor 3)
- GPNMB (glycoprotein nmb)
- FSTL1 (follistatin like 1)
- SIRT1 (sirtuin 1)
- HAVCR1 (hepatitis A virus cellular receptor 1)
- IL20 (interleukin 20)
- TNFRSF12A (TNF receptor superfamily member 12A)
- UGT1A9 (UDP glucuronosyltransferase family 1 member A9)
- UGT1A1 (UDP glucuronosyltransferase family 1 member A1)
- AMN (amnion associated transmembrane protein)
- SLC22A12 (solute carrier family 22 member 12)
- SLC22A24 (solute carrier family 22 member 24)
- UOX (urate oxidase (pseudogene))
- MIRLET7I (microRNA let-7i)
- MIR10A (microRNA 10a)
- MIR122 (microRNA 122)
- MIR140 (microRNA 140)
- MIR143 (microRNA 143)
- MIR148A (microRNA 148a)
- MIR192 (microRNA 192)
- MIR215 (microRNA 215)
- MIR23A (microRNA 23a)
- MIR25 (microRNA 25)
- MIR30A (microRNA 30a)
- MIR30D (microRNA 30d)
- MIR99A (microRNA 99a)
- MIR146B (microRNA 146b)
- OCLN (occludin)

Score 0.1 to 0.3 (1):
- MIR26A1 (microRNA 26a-1)

Score below 0.1, mostly text-mined (2):
- VWF (von Willebrand factor)
- ADAMTS13 (ADAM metallopeptidase with thrombospondin type 1 motif 13)
